Organism: Mus musculus
Source: Enrichr library MGI Mammalian Phenotype 2017
Set type: genes associated with a phenotype

Genes (46):
Clvs1, Gys2, Ghr, Tmem218, Clk1, Slc12a1, Pex26, Rrp8, Spns2, Kif1b, Wwox, Elmod1, Acat2, Dbn1, Ush1c, Rnf7, Ehd1, Slc4a1, Tppp, Gad2, Dnase1l2, Mybpc3, Srp9, Entpd1, Ndrg4,
SLCO1B1, Tmprss15, Rnf10, Izumo1r, Gmds, KCNE1B, Sesn3, Mc2r, Rxfp2, Dach1, Cul3, Cdca5, Adgrb1, Cacna1b, Camk1, Cdca8, Alk, Cacna1i, Atp6v0a4, Scnn1b, Slc5a2

Set: MP:0003019 increased circulating chloride level
